microRNA set: insulin secretion involved in cellular response to glucose stimulus
Species: Homo sapiens
Database: miEAA, miRPathDB GO Biological process mature

microRNAs (1):
- hsa-miR-22-3p
